Structure: posterior segment eye
Species: Danio rerio
Database: Alliance of Genome Resources curated wild-type expression
Description: Anatomical cluster comprising the caudal portion of the eye: the retina, posterior chamber, optic choroid, and vitreous.
Identifier: ZFA:0005567
Parent terms: is a anatomical entity; is a anatomical cluster; part of eye
Child terms with annotated genes: retina (2284); optic choroid (16); vitreous (1)
Aspect: zebrafish anatomy
Further genes annotated only to more specific terms: 2291

Genes expressed here (2):
- cdipt (CDP-diacylglycerol--inositol 3-phosphatidyltransferase (phosphatidylinositol synthase)): (Adult, RT-PCR) PMID:21722635
- atxn7 (ataxin 7): (Hatching:Long-pec, RNA in situ) PMID:30445451
